# Bed nuclei of the stria terminalis, anterior division, ventral nucleus

Organism: Mus musculus
Source: Enrichr library Allen Brain Atlas
Set type: genes expressed above or below the brain average in a brain structure
Resource: http://www.brain-map.org/

Up-regulated or higher (301):
Aamp, Adamts18, Adgrg1, Aldh1b1, Alppl2, Ankrd45, Ap2m1, Ap4m1, Hap1, Apln, Ar, Arhgap36, Arl10, Arl6, Arl5b, Armc2, Arvcf, Ascl1, Aspdh, Atxn10, Avp, B3gnt8, Baiap3, Bex4, Bicdl2,
Blcap, Brd1, C12ORF10, C17ORF58, C19ORF57, C1ORF194, C22ORF23, Cabyr, Cadm1, Cadps2, Calcr, Cbx5, Cd1d1, Cd200, Cd99l2, Cdk5rap1, Cdkn2c, Ceacam20, Cenph, Chrm5, Cib2, Clec4g, Cmas, Cnot10, Cnpy4,
Col16a1, Col2a1, Colec11, Copg2, Coq7, Coq8b, Coro1c, Crim1, Cth, Cyp17a1, Dbr1, Ddx39b, Depdc7, Dlx6, Dock6, Donson, Ece2, Ecel1, Eef1b2, Efna5, Entpd6, Epm2aip1, Eps8l1, Erp29, Esr1,
Exoc7, Exosc5, Faim2, FAM127C, Fam53a, Fbxo10, Fbxo3, Fkbp3, Flywch2, Foxf1, Fstl5, Fxyd6, Gabrg1, Gabrq, Gad1, Gad2, Gal, Galr1, Gdpd2, Gemin5, Glg1, Gnai2, Golga5, Gpc3, Gpr101,
Gpr22, Gpr62, Gpx3, Gramd1a, Grb10, Grid1, Grik1, Grik3, Gtf2h2, Gtf3c6, Ngb, Guca1a, Hbp1, Hdac11, Hdac6, Hip1r, Hirip3, Hk3, Hmgxb3, Hoxa10, Hoxb8, Hs6st2, Hspa2, Igf2bp1, Il1rl2,
Il36a, Irak1bp1, Itih3, Kat14, Kcnv2, KIAA0895, KIAA0930, KIAA1024L, Kmt5c, Kprp, L3mbtl1, Ldoc1, Lmod3, LOC728392, Lrrc45, Magel2, Magohb, Mapt, Mbd6, Mef2a, Mesd, Mest, Mettl1, Mknk1, Morn1,
Mpig6b, Mpo, Msx2, Mttp, Myo1a, N4bp1, Nags, Nasp, Ncam1, Ndn, Ndufa12, Nenf, Nipal4, Nlrc5, Nnat, Npl, Npy1r, Nr2c1, Nrsn2, Nsfl1c, Nt5c1b, Nts, Ocm, Oprk1, Oprm1,
Or51a7, Otof, Otor, Oxt, P3h3, Pafah1b2, Pbx1, Pcca, Pcdh11x, Pcdh17, Pcdh18, Pcdh7, Pcdh8, Pcdhgc3, Pcsk1n, Pde11a, Pdzrn4, Peg10, Pex7, Pgr, Phf5a, Pnma8b, Pnoc, Podxl2, Ppm1m,
Pkd1, Prpf38b, Ptprg, Ptpro, Rab27b, Ralgds, Rbbp6, Resp18, Rgs10, Rhbdd2, Rin2, Ring1, Ripk3, Rpf2, Rpl13a, Rps15, Rps21, Rps26, Rtl3, Rundc3b, Rxfp3, S1pr3, Scara5, Scn10a, Sec22a,
Sectm1b, Sema3c, SERPINA1, Sigirr, Sla2, Slc16a7, Slc1a4, Slc32a1, Smarca4, Snx31, Sox4, Spcs2, Sqor, Ssbp4, Ssh1, Stard3nl, Syde2, Syngr3, Sytl4, Taar5, Tac2, Tbc1d10c, Tcea1, Tcerg1l, Tex22,
Tfap2e, Tfcp2, Thsd7b, Tlr8, Tlr9, Tlx2, Tmed10, Tmem161b, Tmem183a, Tmem190, Tmem59l, Tmem86a, Tnfsf14, Tnrc6a, Topors, Tox4, Trex1, Trh, Trim55, Trim66, Tro, Trp53bp1, Trp73, Trpc5, Trpm5,
Trpm6, Tsn, Txndc11, Txndc2, Txndc5, Tyrp1, Ube3a, Ubl5, Usp11, Vat1, Vps28, Vps4a, Wdr6, Wnt16, Wsb1, Xpc, Ydjc, Zbtb7b, Zcchc12, Zdbf2, Zfhx3, Zfhx4, Zfp518a, ZNF444, ZNF483,
ZNF780A

Down-regulated or lower (300):
ZNF438, Slc25a46, Tdp2, Upk1a, Psd4, Spata20, Parp10, Pcbd2, Usp44, Gna12, Elp4, Rims4, Mos, Lamtor3, Fsip1, Xpo4, Barhl1, Ppp3cc, Phpt1, Fxyd3, Six6, Casq1, Tnni2, Mex3a, Jmjd4,
Adora1, C16ORF90, Fsd1l, Zranb3, Slc45a2, Hsd17b1, Rgs6, KIAA0825, Pld1, Vegfd, Myo1e, Marchf1, Rnf115, Armc3, Katnb1, Ppil4, Jag1, ZNF559-ZNF177, Manea, Cox11, Utp14a, Sult2b1, Mbd1, Zfp128, Gins4,
Nrn1l, Hdac9, Taf2, Cisd3, Septin5, Il5ra, Cdc42bpg, Asf1b, Ralgapa1, Haus3, Pacrg, Pcdha2, Zfand2b, Mcm9, Krt73, Med20, Wdr44, Ltbp1, Otop1, ZNF565, Tmem225, Dna2, Rbl2, ZNF558, Polrmt,
Smc2, Iqck, Blzf1, Siah2, Tmem139, Abcb8, Tmprss4, Sall4, Cybrd1, Mapk13, Clybl, Scrt2, Pnpla5, Hecw1, Sgsh, Rhou, Bach2, C4ORF50, KIAA0196, Zfp62, Spmip8, Ccdc13, Zbbx, Prcp, Wrap53,
Nudt22, Triml1, Neurl3, Rbm44, Has2, Nup133, Nop10, Abcd2, CYP4F12, Ubxn11, Coq9, Mcts1, Spag6, Lamc2, Zswim7, Hsd17b14, Kif6, Telo2, Adprhl1, C18ORF54, Osr1, Kazald1, Tigd5, OR51T1, Gramd1b,
Or2c1, ZNF585A, C16ORF72, Agtpbp1, Lta, Dck, Dock3, Kcnn1, KIAA1522, C1ORF228, Rap1b, Krt31, Inpp4a, KIAA2018, Fmo4, Ca5a, Arhgef37, Tas1r2, Thumpd2, Or4d6, Pdhx, Slurp1, B3galt4, Pparg, Oxnad1,
Abhd6, Rwdd1, Serpina7, Rtp2, Dlgap3, Tmem69, Pla2g2d, Tg, Ell2, Lgi4, Cdk5rap2, St6galnac3, Gtf2e1, Mrps18c, Acbd3, Mthfd1, Gpr135, Ino80d, Sclt1, Herpud2, Glrx3, Rpa1, Mcm2, Helq, Camp,
Nod2, Unc119b, Tspan12, Opa3, Rab5c, Adgrf2, Insr, Vps13a, Cd164l2, Lig4, Igfals, C14ORF159, Nup155, Man2a1, Nlrp2, Stx19, Fbxl15, LOC101928761, Plekhg6, Coq3, Nuak2, Klf11, Kcnj3, Parp4, Phlda2,
Lrguk, Patj, Socs4, Kyat3, Hemk1, Atp2c1, Tmem45a, Mageb18, Magee2, Lmf1, Cdon, Pigx, Ercc6l, Pacsin3, Supt7l, Mrpl52, Otud4, Pdss2, Sucnr1, Soat1, Fth1, Zkscan3, Ppp1r14d, KRTAP13-2, Acadm,
Pcdhgb7, Zbtb10, Sgms2, LOC102723903, Clic3, Glis3, Irag2, Tarm1, Rhpn1, Ptgis, Nox1, Marveld3, Selenoi, Tnfaip8, Spata22, Notum, Eno1, Hspbap1, Kdm4c, Ptcd3, Ppp1r42, Tmem44, Dtl, Fam8a1, Bin3,
Ciita, Tcf12, Dhrs4, Rtel1, Ocstamp, Trim45, Tdrd9, Ms4a1, Adamtsl4, Ikzf5, Nol10, Ptges3l, Gp9, Tmed6, Terf2, Atp8b1, Rhoj, C3, Lpar3, Acox2, Msrb3, Cysltr1, Scin, Prdx4, C2ORF76,
Acacb, Mylk3, Pcdhgb1, Pigg, Cd177, Rab11a, Eif2a, Spice1, Rnaseh2b, Lin28a, Pan2, Kcnmb2, Scyl3, Apobr, Ccdc126, Sstr3, Hs1bp3, Aoc2, Zscan30, Pgs1, Or4e2, Gab3, Rnaseh1, Or8d4, Gramd2a
